Organism: Homo sapiens
Source: Enrichr library Orphanet Augmented 2021
Set type: genes associated with a disease
Resource: http://www.orphadata.org/

Genes (101):
NXNL2 ZNF562 BLOC1S6 TBC1D32 ADAM32 AP000769 AC008072 C4orf36 KCNB1 PATE4 LDHAL6CP CCDC30 EFCAB3 HNRNPA1P54 ZNF493 CFAP54 SFT2D2 NOPCHAP1 ASB3 AP002962 OLA1P3 SMAD2 LHFPL5 ZBTB20 GADL1
INTU PPP5D1P LRRC57 CCDC144A APOL4 B4GALNT2 LINC02898 HTN1 ASTN2 AL023806 FAM228B AGO3 TIGD1 TEX9 CLN5 GALR1 FAM47E TMEM45A ASPA EPPIN OR11A1 N4BP2L2 ADAMTSL3 ATP9B TOGARAM2
KPNA5 CFAP69 FRK FAM241A CCDC122 DMAC2L MTRFR SPTLC3 TRAPPC3L EFCAB6 CYB5R4 ORC4 TMC2 ZNF471 BBIP1 TMEM212 RPAP2 HTRA4 SLC14A2 WDPCP CCDC90B PCDHA4 SPATA6L MIPOL1 ABCA9
ZSCAN30 ZC3H11D SLC35E3 SULT1C5P ZNF442 ZNF280D ALG11 CCDC125 ODF2L TBC1D8B ZNF26 POU5F2 IQCF3 CAPS2 ACOT11 WHAMMP3 MYLK3 FBXO15 ZNF37A AKR1B15 ZNF383 KIAA1328 EYS CYP46A1 DELEC1
INTS6

Set: CLN5 disease ORPHA:228360
